Organism: Mus musculus
Source: miEAA, GO Annotations indirect mature

microRNAs (8):
- mmu-miR-465a-5p
- mmu-miR-760-5p
- mmu-miR-340-5p
- mmu-miR-465b-5p
- mmu-miR-342-3p
- mmu-miR-129-5p
- mmu-miR-5116
- mmu-miR-465c-5p

microRNA set: positive regulation of autophagic cell death (GO:1904094)
